Organism: Danio rerio
Source: Gene Ontology annotations
Aspect: molecular function
Evidence codes: IBA biological aspect of ancestor; IEA electronic annotation

Genes annotated directly (2):
- dicer1: enables, IEA; IBA
- mrpl44 (mitochondrial ribosomal protein L44): enables, IEA

GO term: ribonuclease III activity
Catalysis of the endonucleolytic cleavage of RNA with 5'-phosphomonoesters and 3'-OH termini; makes two staggered cuts in both strands of dsRNA, leaving a 3' overhang of 2 nt.
Identifier: GO:0004525
Parent terms: is a RNA endonuclease activity producing 5'-phosphomonoesters, hydrolytic mechanism; is a double-stranded RNA-specific ribonuclease activity
